Organism: Homo sapiens
Source: Harmonizome dataset GO Biological Process Annotations 2025
Set type: biological process
Association: gene-biological process associations from curated gene annotations
Measurement: association by literature curation

Genes (78):
VWC2 TWSG1 LRP2 SOX11 TFAP2B GPR155 UBE2D1 NOTCH1 ELAPOR2 SKOR1 UBE2O PRMT1 DLX1 FST CHRDL1 SMAD7 SKIL GDF5 CRIM1 FSTL3 CDH5 TMEM53 SORL1 DAND5 SMURF2
VWC2L TBX20 SFRP4 HTRA3 CER1 SPART SULF1 GREM1 ARK2C CRB2 HES5 NOG SMURF1 SMAD2 FSTL5 KCP ITGA3 BAMBI BMP4 PCSK6 ZNF423 FSTL4 ERFE FOXD1 PPARG
TNFAIP6 CHRDL2 TRIM33 HIPK2 ENG SOST SKI WNT1 UBE2D3 NUMA1 LINC02762 XIAP RBPMS2 SOSTDC1 LEMD3 SCUBE3 FBXL15 RBPJ ACVRL1 PPP3CA SMAD6 MTMR4 CAV1 GDF3 NGLY1
SKOR2 FSTL1 CHRD

Set: regulation of BMP signaling pathway
Any process that modulates the frequency, rate or extent of the activity of any BMP receptor signaling pathway. (Gene Ontology, GO_0030510)
Link: http://amigo.geneontology.org/amigo/term/GO:0030510
